FCF1
Homo sapiens, miEAA, NPInter mature

microRNAs (27):
hsa-miR-10a-3p, hsa-miR-10b-3p, hsa-miR-1185-5p, hsa-miR-1251-5p, hsa-miR-1301-3p, hsa-miR-2276-3p, hsa-miR-30b-3p, hsa-miR-3171, hsa-miR-362-3p, hsa-miR-380-3p, hsa-miR-4305, hsa-miR-500b-5p, hsa-miR-502-3p, hsa-miR-548a-5p, hsa-miR-548b-3p, hsa-miR-548c-3p, hsa-miR-548d-3p, hsa-miR-548h-5p, hsa-miR-548i, hsa-miR-548j-5p, hsa-miR-548l, hsa-miR-548n, hsa-miR-548w, hsa-miR-559, hsa-miR-577,
hsa-miR-654-3p, hsa-miR-708-3p
